Gene set: KMOE-2
Species: Homo sapiens
Database: Harmonizome dataset COSMIC Cell Line Gene Mutation Profiles
Description: disease: erythremia acute (Cell Line Ontology, CLO_0007114)
Set type: cell line
Association: gene-cell line associations by mutation of gene in cell line
Measurement: gene mutation by data aggregation

Genes (1057):
ERICH1, DYRK1B, SERPINA3, PCDHGA2, RXFP2, CD93, BAALC, CACHD1, MYO10, GMCL1, CEP350, PCDHG@, HLA-DRB1, LARP1B, TTC38, MUC16, MGAM, ATRX, SOS2, ALG1, FBXO22, RPL21, PTPRS, GRIN2C, ACADS,
TOMM40L, LCE3E, FAT4, INSC, LRRC4B, LRTOMT, CSMD3, ILDR1, MCTP2, FCGR3A, ZBTB16, AHNAK, NIT2, SP140, TGM5, ZBTB11, USP37, ATP4A, NIBAN2, CDK18, DCLK2, MRPL55, MCCC1, RNF10, PCDHB7,
PPFIA3, NBPF10, RORA, NDUFB4, PIAS4, CASKIN1, GCLC, MYCL, CECR2, SSU72, TNS4, NHSL1, KAT6A, STARD7, LPCAT2, MYT1L, OGFRL1, PCGF5, LIG3, HLA-C, ATAD5, TAS2R14, CBLN4, RAB5A, GDI1,
CCDC27, LILRB5, ZNF98, ZNF280A, COP1, TMEM255B, TPCN2, WASH4P, TNFRSF21, RRP7A, RFWD3, SLC35G1, PDE4DIP, MADD, PAM, LIPK, MUC5AC, SMARCD2, DHRS1, IP6K2, ABHD16A, NCKAP1L, RBBP8, CLK2, SUGP2,
FBLN1, SYT4, SYNRG, FLG, KDM2A, ARMC3, FAM181A, LRRC8B, OR10S1, DISP2, HAMP, KCNQ1, GPI, PCSK5, PITRM1, HEATR5B, RBL2, ABCA4, ZDHHC5, FAM110B, USF3, THSD1, SCN8A, FRZB, FLAD1,
ITGA4, INSYN2A, HPGD, ARID4B, MGA, ZNF613, PGK1, CRP, PNMA3, CLIP4, MED8, TAOK3, CLSTN3, JADE1, PLEKHH2, OGFOD2, SLMAP, SNAI3, RAVER1, MAN2A2, TNXB, GIMAP6, CRLF1, KRT10, LILRB3,
CYFIP1, NR3C2, FBXL18, ANO3, GPATCH4, CUX2, RELL1, SH2D3A, NAMPTP1, USP21, SYNE1, FOLR1, RYR1, FAAH2, FBH1, RSPO3, SHROOM3, ANP32A, PRKDC, ZNF626, MYL3, CEP63, AKR7L, KIF24, JPH1,
LRP6, CUL7, ITGA3, ADGRG4, OSMR, AMOTL1, PDLIM1, HEATR5A, ATRNL1, VGLL1, PKHD1, PTPRT, KRT2, IPO9, ZNF232, TMEM171, AKAP1, CALCRL, LAMA5, DNAH7, AOAH, PRMT9, EPB41L5, THSD4, TRPM8,
CALCOCO2, OR1S1, MSR1, ENDOG, NPAS2, GUCY1B1, PAPSS1, RTL3, RASA2, CLSPN, RYR3, RPA4, OR4C46, ZDHHC11B, SLCO1C1, EXOC3, PDLIM5, TTLL4, OTOGL, GASK1B, NEK5, CDH8, MDN1, PDCD4, HSP90B1,
ARRDC2, FIGN, CDC42BPB, MANBAL, ZBTB41, SYNJ2, FAM53B, KPNB1, ZC3H6, EFR3A, NRAP, MAP3K8, TMPRSS13, ACOT12, VAV3, PIK3C2G, ME1, IL27RA, PRUNE2, CCDC141, ANK2, CCDC88A, NLRP2, KCNS2, SLC27A3,
H2AC20, ITGA2, IGSF10, SLX4, ASAH2, HDAC6, EFHB, SORL1, HIVEP3, PCDH1, DOCK6, ZC3H4, FARS2, CNTROB, SSX3, NT5DC1, PID1, RHPN2, VPS50, STIL, SPCS3, FAT3, C3AR1, TPP2, ATP7A,
TTN, SYT14, KNTC1, DNAH17, OR4K17, ZNF215, HIVEP1, ETFB, PCDHA7, CCN5, KCNA5, TXNDC12, OR5A1, RAPGEF4, HIGD1B, CNTNAP2, MORC4, NUDCD2, SMARCC2, MADCAM1, ADGRE3, NOTCH2NLA, ADGRB2, INSR, EP400,
RBP2, FOXN4, ERC2, LAMC1, CPZ, AK5, TSPAN4, NCOR1, SLC6A5, TRHDE, KLK15, ARHGEF5, OR9I1, SBF2, AARS1, TMEM200A, SMPDL3B, UBTF, PCNT, PIWIL2, MLLT1, SDK2, RBM28, CCDC150, RHOQ,
TAF7L, OR5AU1, CENPQ, RHBDF2, UACA, CPEB2, BOD1L1, DNAI1, RHOT1, KITLG, MED17, EIF4G2, MARCO, MC2R, OR4D6, PRG2, SEMA3G, POLA1, NLRP8, PPIL2, MICALL2, ADAMTSL2, TRO, NF1, DAGLA,
SUPT7L, PLCG1, AHNAK2, SLAMF7, CXCR4, BET1L, TENT2, MTSS1, RNF168, DYNC1I1, PACSIN3, OR2L3, AJAP1, DNAH3, INTS1, BCAR3, DOK2, ARHGAP10, B4GALT7, NUDCD1, ZSCAN10, CUBN, EMILIN2, NCKAP5, IRAK2,
UMODL1, FAM234B, CENPW, ABCA10, ZP4, SLC5A8, GOLGA4, RPGRIP1, RNF213, RIPOR2, DNAH11, GRIN1, FILIP1, HYDIN, FMN1, TRIM26, TICAM1, RECQL4, BRCA1, EPHA8, DNAAF4, DAAM2, PCDHB6, MED13, ATP11A,
ZIM2, ABCC3, KLHDC2, TAOK2, CHRDL1, CASP8, MSH3, STAMBPL1, GBP3, AGFG1, MS4A1, WDR87, GPR83, SGSH, BRWD3, ESYT1, GATA4, FRY, SUPT3H, EPN1, CYP2C9, ADAMTS8, ACBD5, CNTNAP3, ALAS1,
OR2AG2, ZMIZ1, LCE2A, PNMA2, CPNE1, TCTN2, CDH26, CDT1, WNK3, ATP8A1, ZNF605, DYSF, UTRN, ITM2C, FNIP1, PRSS57, DVL2, CCL13, ACCSL, SLITRK3, CRACR2A, WNK4, FAM193A, GOLGB1, SNUPN,
GLI2, ANK3, ROBO2, PENK, BEND2, MACF1, DOP1B, CCP110, CCDC102B, STAB1, LDLRAD2, C4B, RIPK2, ZNF114, UNC13A, ADGRF3, RSPH4A, ZNF33A, TBCA, TRIM6, DCHS2, EXOSC3, STAM, ZNF518B, PLEKHA7,
SLC4A3, PSMD9, PPP2R5A, RNPEP, TNR, TIGD2, DISP3, MPV17L2, SCN11A, ZNF667, SIVA1, TRIO, NLGN3, CELSR3, MEGF9, GRIN2B, LCP2, DNAH9, NFKBIZ, PRKCE, WDR7, SPATA9, SPIRE2, TOX3, CTSB,
PRSS35, MYBL2, ADAMTS15, LRRK2, CLCA2, TUBB2B, TULP1, SLC1A5, RNF130, PIEZO2, PDHA1, ASB3, ITIH5, TPTE2, NUP93, FAM13C, CCR7, COL4A5, MCRS1, CSF3R, B4GALT1, ADGRV1, LRRC66, MMS19, ANKRD33,
CDH16, KDM5A, CUL4B, SLIT2, TRIB3, TNS1, ANPEP, REEP5, KIF5A, PRKCI, NLRP7, AKAP9, TMEM62, AKAP8, PDILT, MCHR2, UBR4, TDRD6, KMT2A, TP53BP1, TMEM69, CWH43, NUDT22, STEAP3, PGR,
CENPI, RPL18, C5, SLFN11, PCDHGB3, SRRM2, MAML1, DDB2, TEX14, RBM24, MFF, TRIM66, H2AZP2, AQR, PRRC2A, SNAPC4, DMRT1, CDH15, ANO8, MUC4, GPR75, BTBD16, TSKS, CYP4B1, HSD17B11,
DOK7, VPS52, PSMD12, PXYLP1, SPACA3, CLXN, PCDHGA9, TP53, ZNF207, NDUFB8, ZCCHC4, RNASEH1, ZNF677, CD177, ICE1, SERPINB6, PCDHAC2, HLF, CAPN15, FER1L6, NPTX1, HSD17B1, DHRS3, MLST8, CNTNAP5,
OPN5, H2AC12, FCGR3B, PLEKHA6, CACNG4, ZFC3H1, NIPBL, AKAP13, DTX1, CAMK2D, BHLHE41, PKP4, MINAR1, FAM50B, NXPE2, MCM6, FBXW11, APLNR, FAM90A1, RPGR, DDX60L, MLF2, NFKB1, DLGAP1, ANKRD12,
KCNU1, PAQR5, ANKRD30BL, B4GALNT4, TAP2, NUP50, YBX1, FAT2, RPL6, SGK1, EIF3A, TIMM10B, TFDP3, CFAP46, ZBTB18, TMEM9B, FZD6, RNF207, ANKRD26, ZNF219, SNAP91, CYP27A1, PARP1, EME1, RERG,
POLD1, COL22A1, ACAD11, DBF4B, JAKMIP3, EFEMP2, FBXO47, CDH19, PITPNC1, HGF, HTR4, CEP85, GPRASP1, IFNA7, CHD7, CCDC40, OR2A4, ZNF112, HACD3, CUL9, ANO7, SGMS2, ITPRIPL2, CFAP251, HOXA3,
DIPK1A, SETX, HMCN1, MTTP, NTM, GCN1, DMXL2, FNDC5, AFDN, COL6A3, AXIN2, SLC35E2A, POTEC, MARCHF7, FREM3, ATP6V1B2, KIF17, ASH1L, HEXD, PRPF40A, CIBAR1, SNAP29, GDF3, ZNF280D, KIAA1191,
FMN2, COPS4, COL4A6, WWC2, OR8D1, CALN1, MED13L, TCF3, BUB3, SLC12A7, GRID1, PCDHA12, TPX2, HIVEP2, PFKP, CRLF3, CHRNG, SPHK2, ABCC9, CREB3, PCDHA3, ASPM, STX16, COL5A1, EPAS1,
MYOM2, IDH1, BAZ1B, KIF26A, PSG3, MED12, AGPAT4, MORC1, CCDC160, TCFL5, LYSMD2, DNAH1, UBAC2, NUMA1, GSAP, ADAMTSL1, ENAM, UBR1, ALG5, NRSN2, KCNC4, ATP8B1, NOS1AP, NCOR2, SYT10,
LOXHD1, IFRD2, SIKE1, GPATCH8, ZBBX, CC2D2A, LRRD1, TJP3, HRNR, DRP2, HUWE1, PALB2, NOP56, MAGEC1, OR5AS1, EFCAB5, PLA2G4E, PRRC2C, FAM187A, CCDC13, HOXA10, CCDC116, GABRD, RBM12B, COL16A1,
TAAR2, SKAP2, BEND4, CCND3, SLC6A2, TMPRSS2, LAMB3, EPC1, ZBTB38, NLRX1, NDRG4, CDH22, NWD2, STX1B, PDE5A, CAB39, RASSF6, TMEM200C, PLPP4, CCDC57, MUC6, TMPRSS7, CD109, KLRG2, VWA5B2,
SETD1A, CCDC63, PPP1R21, BEX4, TNRC6A, ENDOU, LY6G5C, MTREX, ZC2HC1B, FOXS1, ZNF85, TBC1D3P2, SLC25A51, COL1A1, PRRC2B, KNL1, CYTIP, HOXA1, RNF113A, SPEF2, OBSCN, PALM2AKAP2, INCA1, ADGRL3, IGFBP4,
TLE3, PCED1A, DENND5A, COL4A2, FRYL, ASB14, RXFP3, PHF20, OTOP2, RET, CNTRL, STAT4, HADHA, MUC2, HEPHL1, COL5A3, SENP5, FCRL4, CCDC39, SLITRK4, NRAS, BAMBI, SMAD1, ABCF3, GCC2,
UPP2, GPR65, MAP3K5, CARS2, ATAD3C, CDH11, PRICKLE2, RNF43, NOTCH3, KRTAP27-1, RGS12, SLC2A2, SUN5, H2AC17, CD70, HLA-B, NRSN1, GALNT14, SNX7, CCDC82, GGPS1, SRPK3, BRAF, RUNX1T1, ASB2,
BTBD2, WNK1, MTCL2, PTHLH, MAGEH1, TYW2, CEACAM1, GPR158, EPHB2, TUBA3E, C3, GSR, NPIPB15, AGPS, OR2F2, XPOT, RAD54L2, GSTM2, RP1L1, MYCBP2, FLT3, FGFR1, RHOBTB3, NALCN, BCAR1,
COG4, ZNF354B, TIAM2, SEMA4G, PRAG1, COL14A1, PDK1, F10, APOB, PTPRM, INPP4A, BRD1, ZNF268, PCDHB11, CIAO2B, EIF4G3, NUP214, F7, ACP2, SLC6A15, ARHGEF11, NCAM1, HECW2, SUGP1, PPP6R1,
DOCK10, IMP4, ZNF532, OTUD7B, PXN, HDHD5, MYO9A, TRIML1, MYADM, CDAN1, PKIA, FGF20, SLC35G5, PLXNA2, ADAM19, SORBS1, ATAD2, VCPIP1, LILRA6, CRCT1, HECTD2, GTF2H4, PLEKHG4B, IFNA21, SHANK2,
FDFT1, KRTAP1-1, SLC30A3, IQSEC2, FCRL1, RAB27B, PDZRN4, MAP4K4, ZNF497, SLITRK5, AP3B2, GPR68, SEMG1, SLC16A3, HDLBP, CD44, SLC25A35, ZFHX3, BLTP1, LIMA1, UHMK1, LRP2BP, SHC1, ADPRHL1, AATF,
MCF2L2, KCNC1, ACSL3, FCGR2B, ZNF576, BPIFC, PKHD1L1, KRI1, CNGA4, KLHL20, PRPF40B, IL1RAPL2, NPEPPS, TUBE1, ZNF804A, SPARCL1, RNF103, DARS2, ETAA1, HNRNPM, C4A, ZNF383, PRG4, ACSL6, NALF2,
TK1, H4C8, CAD, DDAH1, LAS1L, GALR3, CCDC89, RNF17, USP8, ITPRID1, ZNF737, MUC5B, RNF216, ADAM15, RGL3, ABCG8, ADCYAP1R1, PCCB, CAMKK2, SLC9A2, ADGRF4, ABCC11, ABCC1, CARMIL2, RHAG,
USP6, TMEM179, OR5AN1, GRIN3A, IFT70B, FBXW10, TRNT1, DENND4C, TDRD9, SLC49A4, RBM38, REEP2, RANBP3L, COL21A1, ZBTB49, RPS16, PKD1L3, SLC14A2, FASTKD1, TBL3, FN1, GH2, ZC3H13, KRT39, SLC17A9,
CBR4, RELN, GLDN, NPHS1, XKRX, TMCO6, GALNT3
